# microtubule nucleator activity

Organism: Schizosaccharomyces pombe
Source: Gene Ontology annotations
Aspect: molecular function
Evidence codes: EXP inferred from experiment; IBA biological aspect of ancestor; TAS traceable author statement

The action of a molecule that provides a shape mimicking the end of a microtubule to seed the formation of a new microtubule via self-assembly.

Genes annotated directly (6):
- alp16 (gamma tubulin complex GCP6 subunit Alp16): contributes to, TAS PMID:21993292
- gfh1 (gamma tubulin complex GCP4 subunit Gfh1): contributes to, TAS PMID:21993292
- gtb1 (gamma-tubulin): enables, EXP PMID:8834801; IBA
- alp4 (gamma tubulin complex GCP2 subunit Alp4): contributes to, TAS PMID:21993292
- mod21 (gamma tubulin complex GCP5 subunit Mod21): contributes to, TAS PMID:21993292
- alp6 (gamma tubulin complex GCP3 subunit Alp6): contributes to, TAS PMID:21993292

Identifier: GO:0140490
Synonyms: microtubule nucleation template activity
Parent terms: is a molecular template activity
